Set: SIGIRR
Species: Homo sapiens
Database: Harmonizome dataset Pathway Commons Protein-Protein Interactions
Description: single immunoglobulin and toll-interleukin 1 receptor (TIR) domain.  (NCBI Entrez Gene Database, 59307)
Link: http://www.ncbi.nlm.nih.gov/gene/59307
Set type: interacting protein
Association: protein-protein associations from low-throughput or high-throughput protein-protein interaction data
Measurement: association by data aggregation

Genes (18):
- MYD88 (MYD88 innate immune signal transduction adaptor)
- TLR9 (toll like receptor 9)
- TLR5 (toll like receptor 5)
- IL1R1 (interleukin 1 receptor type 1)
- LY96 (lymphocyte antigen 96)
- RPN1 (ribophorin I)
- APP (amyloid beta precursor protein)
- TIRAP (TIR domain containing adaptor protein)
- CD36 (CD36 molecule (CD36 blood group))
- TRAF6 (TNF receptor associated factor 6)
- UBC (ubiquitin C)
- TLR4 (toll like receptor 4)
- IRAK1 (interleukin 1 receptor associated kinase 1)
- TLR2 (toll like receptor 2)
- ENO2 (enolase 2)
- TLR6 (toll like receptor 6)
- CD14 (CD14 molecule)
- BTK (Bruton tyrosine kinase)
